# DCLK1+ progenitor cell, Large intestine

Organism: Homo sapiens
Source: CellMarker 2.0
Tissue: Large intestine
Condition: normal

Marker genes (99):
- C1R (complement C1r): single-cell sequencing (PMID 29802404)
- MRC2 (mannose receptor C-type 2): single-cell sequencing (PMID 29802404)
- SPON2 (spondin 2): single-cell sequencing (PMID 29802404)
- COL14A1 (collagen type XIV alpha 1 chain): single-cell sequencing (PMID 29802404)
- BASP1 (brain abundant membrane attached signal protein 1): single-cell sequencing (PMID 29802404)
- COL1A2 (collagen type I alpha 2 chain): single-cell sequencing (PMID 29802404)
- COL16A1 (collagen type XVI alpha 1 chain): single-cell sequencing (PMID 29802404)
- SCUBE2 (signal peptide, CUB domain and EGF like domain containing 2): single-cell sequencing (PMID 29802404)
- PDGFRL (platelet derived growth factor receptor like): single-cell sequencing (PMID 29802404)
- COL5A2 (collagen type V alpha 2 chain): single-cell sequencing (PMID 29802404)
- FBLN1 (fibulin 1): single-cell sequencing (PMID 29802404)
- RCN3 (reticulocalbin 3): single-cell sequencing (PMID 29802404)
- AZIN2 (antizyme inhibitor 2): single-cell sequencing (PMID 29802404)
- MATN2 (matrilin 2): single-cell sequencing (PMID 29802404)
- FNDC1 (fibronectin type III domain containing 1): single-cell sequencing (PMID 29802404)
- CYBRD1 (cytochrome b reductase 1): single-cell sequencing (PMID 29802404)
- GBP1 (guanylate binding protein 1): single-cell sequencing (PMID 29802404)
- RERG (RAS like estrogen regulated growth inhibitor): single-cell sequencing (PMID 29802404)
- QSER1 (glutamine and serine rich 1): single-cell sequencing (PMID 29802404)
- VCAN (versican): single-cell sequencing (PMID 29802404)
- GPC6 (glypican 6): single-cell sequencing (PMID 29802404)
- COL1A1 (collagen type I alpha 1 chain): single-cell sequencing (PMID 29802404)
- PIEZO2 (piezo type mechanosensitive ion channel component 2): single-cell sequencing (PMID 29802404)
- COL5A1 (collagen type V alpha 1 chain): single-cell sequencing (PMID 29802404)
- ICAM1 (intercellular adhesion molecule 1): single-cell sequencing (PMID 29802404)
- OLFML1 (olfactomedin like 1): single-cell sequencing (PMID 29802404)
- ADAMTS4 (ADAM metallopeptidase with thrombospondin type 1 motif 4): single-cell sequencing (PMID 29802404)
- HTRA1 (HtrA serine peptidase 1): single-cell sequencing (PMID 29802404)
- CCDC80 (coiled-coil domain containing 80): reported as LINC01279; single-cell sequencing (PMID 29802404)
- VCAM1 (vascular cell adhesion molecule 1): single-cell sequencing (PMID 29802404)
- CTHRC1 (collagen triple helix repeat containing 1): single-cell sequencing (PMID 29802404)
- PRICKLE1 (prickle planar cell polarity protein 1): single-cell sequencing (PMID 29802404)
- IFI6 (interferon alpha inducible protein 6): single-cell sequencing (PMID 29802404)
- HAPLN3 (hyaluronan and proteoglycan link protein 3): single-cell sequencing (PMID 29802404)
- GBP1P1 (guanylate binding protein 1 pseudogene 1): single-cell sequencing (PMID 29802404)
- DCN (decorin): single-cell sequencing (PMID 29802404)
- COL8A1 (collagen type VIII alpha 1 chain): single-cell sequencing (PMID 29802404)
- NNMT (nicotinamide N-methyltransferase): single-cell sequencing (PMID 29802404)
- GSTM5 (glutathione S-transferase mu 5): single-cell sequencing (PMID 29802404)
- FZD1 (frizzled class receptor 1): single-cell sequencing (PMID 29802404)
- LOX (lysyl oxidase): single-cell sequencing (PMID 29802404)
- CERCAM (cerebral endothelial cell adhesion molecule): single-cell sequencing (PMID 29802404)
- CCL2 (C-C motif chemokine ligand 2): single-cell sequencing (PMID 29802404)
- PHC1 (polyhomeotic homolog 1): single-cell sequencing (PMID 29802404)
- GFRA2 (GDNF family receptor alpha 2): single-cell sequencing (PMID 29802404)
- COL3A1 (collagen type III alpha 1 chain): single-cell sequencing (PMID 29802404)
- ADAMTS2 (ADAM metallopeptidase with thrombospondin type 1 motif 2): single-cell sequencing (PMID 29802404)
- C1QTNF3 (C1q and TNF related 3): single-cell sequencing (PMID 29802404)
- IFIT3 (interferon induced protein with tetratricopeptide repeats 3): single-cell sequencing (PMID 29802404)
- SFRP1 (secreted frizzled related protein 1): single-cell sequencing (PMID 29802404)
- TPST1 (tyrosylprotein sulfotransferase 1): single-cell sequencing (PMID 29802404)
- SERPINF1 (serpin family F member 1): single-cell sequencing (PMID 29802404)
- SRPX (sushi repeat containing protein X-linked): single-cell sequencing (PMID 29802404)
- SERPING1 (serpin family G member 1): single-cell sequencing (PMID 29802404)
- OGN (osteoglycin): single-cell sequencing (PMID 29802404)
- CSF1 (colony stimulating factor 1): single-cell sequencing (PMID 29802404)
- TNFAIP6 (TNF alpha induced protein 6): single-cell sequencing (PMID 29802404)
- CPXM1 (carboxypeptidase X, M14 family member 1): single-cell sequencing (PMID 29802404)
- SFRP2 (secreted frizzled related protein 2): single-cell sequencing (PMID 29802404)
- SPTLC3 (serine palmitoyltransferase long chain base subunit 3): single-cell sequencing (PMID 29802404)
- C7 (complement C7): single-cell sequencing (PMID 29802404)
- PCOLCE (procollagen C-endopeptidase enhancer): single-cell sequencing (PMID 29802404)
- LPAR1 (lysophosphatidic acid receptor 1): single-cell sequencing (PMID 29802404)
- MYC (MYC proto-oncogene, bHLH transcription factor): single-cell sequencing (PMID 29802404)
- DPT (dermatopontin): single-cell sequencing (PMID 29802404)
- TTYH2 (tweety family member 2): single-cell sequencing (PMID 29802404)
- SVEP1 (sushi, von Willebrand factor type A, EGF and pentraxin domain containing 1): single-cell sequencing (PMID 29802404)
- C1QTNF6 (C1q and TNF related 6): single-cell sequencing (PMID 29802404)
- SCN7A (sodium voltage-gated channel alpha subunit 7): single-cell sequencing (PMID 29802404)
- MX1 (MX dynamin like GTPase 1): single-cell sequencing (PMID 29802404)
- MMP2 (matrix metallopeptidase 2): single-cell sequencing (PMID 29802404)
- ISLR (immunoglobulin superfamily containing leucine rich repeat): single-cell sequencing (PMID 29802404)
- PAMR1 (peptidase domain containing associated with muscle regeneration 1): single-cell sequencing (PMID 29802404)
- MAPK10 (mitogen-activated protein kinase 10): single-cell sequencing (PMID 29802404)
- BOC (BOC cell adhesion associated, oncogene regulated): single-cell sequencing (PMID 29802404)
- SPARC (secreted protein acidic and cysteine rich): single-cell sequencing (PMID 29802404)
- LAMA2 (laminin subunit alpha 2): single-cell sequencing (PMID 29802404)
- NGFR (nerve growth factor receptor): single-cell sequencing (PMID 29802404)
- ZNF469 (zinc finger protein 469): single-cell sequencing (PMID 29802404)
- HYCC1 (hyccin PI4KA lipid kinase complex subunit 1): single-cell sequencing (PMID 29802404)
- C1S (complement C1s): single-cell sequencing (PMID 29802404)
- MGP (matrix Gla protein): single-cell sequencing (PMID 29802404)
- ASPN (asporin): single-cell sequencing (PMID 29802404)
- SPON1 (spondin 1): single-cell sequencing (PMID 29802404)
- C3 (complement C3): single-cell sequencing (PMID 29802404)
- CLDN11 (claudin 11): single-cell sequencing (PMID 29802404)
- CPZ (carboxypeptidase Z): single-cell sequencing (PMID 29802404)
- CLEC11A (C-type lectin domain containing 11A): single-cell sequencing (PMID 29802404)
- VASN (vasorin): single-cell sequencing (PMID 29802404)
- PDPN (podoplanin): single-cell sequencing (PMID 29802404)
- LUM (lumican): single-cell sequencing (PMID 29802404)
- ADAMTS1 (ADAM metallopeptidase with thrombospondin type 1 motif 1): single-cell sequencing (PMID 29802404)
- COLEC12 (collectin subfamily member 12): single-cell sequencing (PMID 29802404)
- PLAGL1 (PLAG1 like zinc finger 1): single-cell sequencing (PMID 29802404)
- LRRC17 (leucine rich repeat containing 17): single-cell sequencing (PMID 29802404)
- IFIT2 (interferon induced protein with tetratricopeptide repeats 2): single-cell sequencing (PMID 29802404)
- THBS2 (thrombospondin 2): single-cell sequencing (PMID 29802404)
- COL6A6 (collagen type VI alpha 6 chain): single-cell sequencing (PMID 29802404)
- TMEM59L (transmembrane protein 59 like): single-cell sequencing (PMID 29802404)

Papers: Tracing the temporal-spatial transcriptome landscapes of the human fetal digestive tract using single-cell RNA-sequencing. Nature cell biology 2018 (PMID 29802404)
